Organism: Mus musculus
Source: Rat Genome Database disease ontology annotations
Evidence codes: IMP mutant phenotype

Genes annotated directly (1):
- Stat2 (signal transducer and activator of transcription 2): susceptibility, IMP PMID:31043530

Disease: yellow fever
A viral infectious disease that results in infection, has material basis in Yellow fever virus (Orthoflavivirus flavi), which is transmitted by Aedes, transmitted by Haemagogus, or transmitted by Sabethes species of mosquitoes. The infection has symptom fever, has symptom muscle pain, has symptom backache, has symptom headache, has symptom shivers, has symptom loss of appetite, has symptom jaundice, and has symptom bleeding from the mouth, nose, eyes or stomach leading to vomitus containing blood.
Identifier: DOID:9682
Synonyms: jungle yellow fever; sylvan yellow fever; sylvatic yellow fever; urban yellow fever; Yellow Fevers
Parent terms: is a Flavivirus Infections; is a Viral Hemorrhagic Fevers; is a Arbovirus Infections
